Organism: Homo sapiens
Source: PTMsigDB
Category: kinase substrate sites curated by PhosphoSitePlus

Substrates and sites (38):
- GSK3B (glycogen synthase kinase 3 beta): S9
- RPS6 (ribosomal protein S6): S236; S235
- WWC1 (WW and C2 domain containing 1): S947; T929
- H2BC3 (H2B clustered histone 3): S32
- NFATC4 (nuclear factor of activated T cells 4): S289; S281; S344; S676; S285
- MAP3K5 (mitogen-activated protein kinase kinase kinase 5): T1109; S83; T1326
- P68431: S10
- CIC (capicua transcriptional repressor): S173
- TINF2 (TERF1 interacting nuclear factor 2): S295; S330
- DAPK1 (death associated protein kinase 1): S289
- STAT3 (signal transducer and activator of transcription 3): S727
- FGFR1 (fibroblast growth factor receptor 1): S789
- FOXN2 (forkhead box N2): S369; S365
- CREB1 (cAMP responsive element binding protein 1): S119
- CASP8 (caspase 8): T263
- EIF2S1 (eukaryotic translation initiation factor 2 subunit alpha): S52
- ESR1 (estrogen receptor 1): S167
- BAD (BCL2 associated agonist of cell death): S99; S75
- RRN3 (RNA polymerase I transcription factor RRN3): S649
- NFKBIA (NFKB inhibitor alpha): S32
- SLC9A3 (solute carrier family 9 member A3): S663
- PPP1R3A (protein phosphatase 1 regulatory subunit 3A): S65; S46
- YBX1 (Y-box binding protein 1): S102
- TH (tyrosine hydroxylase): S44; S67; S71; S40
- STMN1 (stathmin 1): S16
- RELA (RELA proto-oncogene, NF-kB subunit): S276
- MYL12A (myosin light chain 12A): S19
- H2AX (H2A.X variant histone): S16
- KCNK3 (potassium two pore domain channel subfamily K member 3): S393
- EIF2AK2 (eukaryotic translation initiation factor 2 alpha kinase 2): T451
- ATF4 (activating transcription factor 4): S245
- EPHA2 (EPH receptor A2): S897
- VGLL1 (vestigial like family member 1): S84
- RIOK2 (RIO kinase 2): S483
- GSK3A (glycogen synthase kinase 3 alpha): S21
- LCP1 (lymphocyte cytosolic protein 1): S5
- RANBP3 (RAN binding protein 3): S126
- TBX21 (T-box transcription factor 21): S503; S507

Kinase: RSK2/RPS6KA3
